EIF3K
Homo sapiens, Enrichr library Enrichr Submissions TF-Gene Coocurrence

Set type: genes that most often occur with a transcription factor in gene lists submitted by users
Resource: http://amp.pharm.mssm.edu/Enrichr

Genes (299):
EPRS1, RPS24, ARPC2, YWHAB, MDH1, PSMB4, LGALS1, PCBP1, PABPC1, RPS3, FBL, DDX5, PTMA, RPL24, VIM, NDUFA2, RANBP1, ACTB, ALDOA, RPS14, COX7A2, EIF3H, TOMM7, AP2S1, CCT2,
ATP5F1E, RPS8, CCT3, NDUFB8, EIF3G, CHCHD2, RPL39, EEF1D, ATP5MC3, ATP6V1F, RPL29, RPS13, RPS9, MRPL41, SSR4, RPS26, HINT1, PSMC5, ATP5F1C, SET, RPL3, PFDN5, RPL10, RPL6, PSMB3,
RPL17, PSMB1, RPL14, CCT7, RACK1, FAU, RPL37, CFL1, TRAF3, UBB, MDH2, RPL22, CSTB, TAGLN2, PRDX5, UQCRC1, EIF5A, ELOB, RPL8, YWHAZ, ENO1, COX6B1, TALDO1, UQCR11, RPSA,
ATP5PB, RPL21, NAP1L1, C1QBP, GPX4, GAPDH, PSMD8, RPS27A, RPL26, SOD1, RPL9, RPS10, TUBA1B, RPS5, NDUFA13, YBX1, GDI2, MYL12B, EEF2, RPS3A, RPL13, RPLP0, PSMA5, ATP5PD, SKP1,
RPL31, UQCRB, RPL12, TUBA1A, SH3BGRL3, DSTN, TMSB10, SNRPD2, PPP1CA, RPS4X, DDR2, RPL7A, NEDD8, NUCLEOLIN, CCT4, VDAC2, COX6C, EEF1B2, RPS19, EIF3I, ATP5F1B, PSME1, RPL30, PHB2, HNRNPA2B1,
FTH1, SRP14, NACA, ARPC3, NCOA3, RPL18A, DYNLL1, NOP10, SNU13, CCT8, PTGES3, GSTP1, RPS15, S100A6, LDHB, RPL10A, MRPS12, APRT, ATP5PF, PPIB, BTF3, RPL23A, RPS23, RPL28, ATP5MG,
RPL35A, PARK7, DAD1, PPIA, COXFA4, COX4I1, COX6A1, PSMA7, RPS29, PRMT1, RPS15A, P4HB, DDOST, PSMA6, ACTG1, COX8A, EEF1G, NDUFB10, RPL23, LDHA, RPL4, PSMA2, TPT1, EIF4A1, PSMD4,
HSP90B1, SERF2, TUBB, TUBB4B, NHP2, SRSF2, MIF, RPL27, NDUFA3, RPS28, NDUFA1, YWHAQ, MYL12A, EIF3D, ERH, EIF3L, ANXA2, RPL36, SNRPB, HSPB1, NDUFB5, NDUFAB1, EIF3M, PRDX2, UQCRH,
UBC, RPS17, PFN1, RPL38, RPL18, HSPA8, RPL32, HSP90AB1, EIF1, COX7B, RPL7, RPS11, RPL34, EIF3E, RPS20, MYL6, GPI, PKM, H2AZ1, PSMB5, SLC25A5, EIF4A2, HSPD1, HNRNPK, SLC25A3,
EDF1, ATP5MF, SF3B5, PSAP, GPX1, ATP5F1A, HSPE1, RPLP2, HSPA5, RPLP1, TPI1, RPL15, RPL11, COX5A, NPM1, CCT5, RPL36AL, OAZ1, NDUFB9, ATP5MC1, RPS21, RPL19, CYC1, COX7C, RPS16,
ATP5PO, EEF1A1, PSMC3, DBI, UQCR10, PRDX1, PGK1, BHLHE40, NDUFB7, B2M, GNAS, ATP5F1D, PEBP1, UBA52, RPS27, RPS18, IMPDH2, RPL5, CLIC1, PPA1, CNBP, PRDX6, NME1, NDUFB11, RPL37A,
RPL41, RPS25, HSP90AA1, COX5B, SEC61B, RPL27A, HIGD2A, ITM2C, RAN, EIF3F, RPS6, NDUFS6, RPL35, NOP53, PSMB6, RPS2, MRPS7, S100A10, UQCRQ, PSMA4, PCBP2, TMA7, PSMB7, RPL13A
